Organism: Xenopus laevis
Source: Gene Ontology annotations
Aspect: molecular function
Evidence codes: IEA electronic annotation

Genes annotated directly (1):
- prkdc.L: enables, IEA

GO term: DNA-dependent protein kinase activity
DNA dependent catalysis of the reaction: ATP + a protein = ADP + a phosphoprotein.
Identifier: GO:0004677
Parent terms: is a protein serine/threonine kinase activity
